Organism: Rattus norvegicus
Source: Gene Ontology annotations
Aspect: biological process
Evidence codes: IDA direct assay; IEA electronic annotation; ISO sequence orthology

Genes annotated directly (4):
- Aqp1 (aquaporin 1): acts upstream of or within, ISO
- Creb1 (cAMP responsive element binding protein 1): acts upstream of or within, ISO
- Kcne1 (potassium voltage-gated channel subfamily E regulatory subunit 1): involved in, ISO
- Serpine2 (serpin family E member 2): acts upstream of or within, ISO | involved in, IDA PMID:16319172; IEA

Further genes annotated to more specific terms (66):
Zpbp2, Ptprn, Tbc1d20, Fabp9, Pfn4, Hid1, Unc13d, Lyst, Garin1b, Tbpl1, Spink2, Dtnbp1, Actl9b, Pafah1b1, Cep78, Sec23ip, Kiaa0319l, Mycbpap, Dcaf17, Ccdc42, Cfap65, Pln, Ccdc38, Vps33b, Baiap3,
Fam209a, Bloc1s6, Bloc1s3, Fsip1, Zfp385a, Poc1b, Syt4, Izumo3, Pla2g3, Acrbp, Pdcl2, Garin1a, Snx19, Nbeal2, Ap3b1, Agfg1, Ccdc136, Srgn, Actl7a, Vps13b, Zpbp, Cylc2, Txndc8, Spaca1, Tmf1,
Chn2, Abca1, Tmprss12, Rab38, AABR07028902.1, Nectin2, Rfx2, Sppl2c, Actl9, Cep70, Slc35d3, Slc9a8, Sox30, Garin3, Slc71a1, Cylc1

GO term: secretory granule organization
A process that is carried out at the cellular level which results in the assembly, arrangement of constituent parts, or disassembly of a secretory granule. A secretory granule is a small subcellular vesicle, surrounded by a membrane, that is formed from the Golgi apparatus and contains a highly concentrated protein destined for secretion.
Identifier: GO:0033363
Synonyms: secretory granule organisation
Parent terms: is a vesicle organization; part of endomembrane system organization
Child terms with annotated genes: acrosome assembly (47); mast cell secretory granule organization (3); T cell secretory granule organization (1); platelet dense granule organization (8); secretory granule maturation (5); platelet alpha granule organization (3)
